Organism: Homo sapiens
Source: Enrichr library DepMap WG CRISPR Screens Broad CellLines 2019
Set type: genes whose CRISPR knockout reduces the fitness of a cancer cell line
Resource: https://depmap.org/

Genes (351):
ABHD17A, ABT1, ACAD9, ACOT12, ACTG1, ADAM30, ADAR, ADAT3, ADNP, ADSS2, AHCYL1, AIP, AKR7A3, ALG5, ALG6, ALG8, AMD1, ANTXRL, APC, ARF1, ARHGEF7, ARID2, ARID3A, ARNT, ARPC2,
ARSB, ATG2A, ATG9A, ATMIN, ATP5PB, AXIN1, B4GALT3, BAK1, BCAN, BCCIP, BIRC6, C12orf56, C3orf38, C6orf15, CAMLG, CARS2, CCDC51, CCNC, CD2BP2, CDC42SE1, CDK4, CDRT15P3, CENPP, CEP135, CEP68,
CEP97, CFAP144, CHLSN, CHUK, CIZ1, CLK2, CLPS, CMIP, CNOT11, COA5, COA6, COQ5, COQ7, COX10, COX18, COX19, COX4I1, COXFA4, CREBBP, CSDE1, CTBP2, CYFIP1, DARS2, DAXX, DCPS,
DDA1, DDN, DDX28, DERL2, DIPK1A, DNAJA1, DNAJC21, DOLPP1, DPH1, DPH2, DPM3, DPPA2, DPY30, EED, EFR3B, EGFR, EGLN1, EIF3J, EIF5AL1, ELMO2, FAM219A, FAM89B, FASTKD4, FBXO28, FCGR1BP,
FDX1, FDX2, FH, FIBP, FIS1, FLCN, FMO1, FOSL1, FOXL2, FOXRED1, GAB2, GADD45GIP1, GATAD2A, GCSH, GLRX3, GOLGA6L10, GOLGA8N, GPAT2, GPATCH1, GPI, GPR61, GPX2, GTF2H2, GTF3C3, GTPBP10,
H2BC18, HAO2, HDAC1, HNRNPCL1, HNRNPF, HNRNPH3, HNRNPUL2, HS6ST1, HSD3B1, IDH3A, IGF2BP3, IGSF3, ILK, IQCC, IREB2, ITGA3, JUN, KCNA10, KDF1, KHSRP, KIF22, KIFC1, KLF16, KLF5, KMT2A,
KMT2B, KPNA6, KRT18, LCE1E, LIAS, LIG3, LIMS1, LIN37, LIN52, LPAR2, LRRC10B, LTBP3, LURAP1, MAP4K2, MCAT, MEN1, MEX3A, MGAT1, MINDY1, MINDY2, MMACHC, MRM2, MRM3, MRPL22, MRPL23,
MRPL24, MRPL30, MRPL37, MRPL44, MRPL46, MRPL47, MRPL48, MRPL58, MRPS18C, MRPS28, MS4A15, MTERF4, MTRF1L, MYCBP, NBPF15, NCOA4, NDUFA10, NDUFA5, NDUFAF1, NDUFAF7, NDUFB2, NDUFB3, NDUFB5, NDUFB7, NDUFB9,
NDUFC2, NDUFS1, NDUFS7, NDUFS8, NDUFV2, NEMF, NFATC2IP, NIPAL2, NISCH, NME6, NSUN4, NUBPL, NUFIP1, ODR4, OGDH, OGFR, OPA1, OST4, OVOL2, OXSM, PA2G4, PAICS, PARN, PAX8, PDCD6IP,
PDE12, PEF1, PGM3, PGM5, PHKG1, PIGO, PIP5K1A, PNRC2, POLE3, POLG, POTEH, PPP2R5B, PRAMEF17, PRAMEF5, PRODH, PRPF39, PRUNE1, PSAT1, PSMD9, PSRC1, PTCD1, PUM1, PYURF, RAB10, RAB11A,
RAB7A, RASGRP2, RB1CC1, RBFA, RBM4, RBM4B, RELA, RFK, RGPD2, RHEB, RNF103, RNF115, RPIA, RPL13A, RPL26L1, RPUSD3, RPUSD4, RRAGA, RREB1, RSU1, SCGB2A1, SCNM1, SDHAF1, SET, SHC1,
SLC1A5, SLC22A17, SLC25A45, SLC2A1, SLC39A10, SLC3A2, SLC4A7, SLX9, SMARCA4, SMARCD1, SOS1, SOX10, SPATA31A7, SPATA46, SPTSSA, SRD5A3, SSB, SSH1, SSR2, ST13, ST20, STIP1, STN1, SYT15, SYT2,
SYT5, SYVN1, TADA1, TAF3, TAF4, TAF5L, TAF6L, TBC1D10A, TBC1D28, TBL1XR1, TEAD1, TFB1M, TIGD1, TM2D1, TMEM143, TMEM165, TOPORS, TRAF2, TRIP13, TRIT1, TRMT10C, TRMT61A, TSHB, TSSK6, TUFM,
TULP1, TWF1, TYMS, TYW1B, UBE2C, UBE3D, UBE4B, UFC1, UFSP2, UGP2, UQCC1, UQCC2, UQCC3, UQCR10, USP19, UXS1, VPS72, WARS2, WDR83OS, WRN, YTHDF2, ZFP36L1, ZFR, ZKSCAN5, ZNF106,
ZNF629

Gene list: EFO-27
